Organism: Bos taurus
Source: Gene Ontology annotations
Aspect: molecular function
Evidence codes: IBA biological aspect of ancestor; IEA electronic annotation; ISS sequence or structural similarity

Genes annotated directly (5):
- DNA2 (DNA replication helicase/nuclease 2): enables, IEA; ISS; IBA
- FEN1: enables, IBA; IEA
- GEN1: enables, IBA; IEA
- EXO1 (exonuclease 1): enables, IBA
- SLX1A: enables, IEA; IBA

GO term: 5'-flap endonuclease activity
Catalysis of the cleavage of a 5' flap structure in DNA, but not other DNA structures; processes the 5' ends of Okazaki fragments in lagging strand DNA synthesis.
Identifier: GO:0017108
Synonyms: 5' flap endonuclease activity
Parent terms: is a DNA endonuclease activity, producing 5'-phosphomonoesters; is a flap endonuclease activity
